# troponin I binding

Organism: Xenopus tropicalis
Source: Gene Ontology annotations
Aspect: molecular function
Evidence codes: IBA biological aspect of ancestor

Binding to troponin I, the inhibitory subunit of the troponin complex.

Genes annotated directly (2):
- tnnt2 (troponin T2, cardiac type): enables, IBA
- tnnt3 (troponin T3, fast skeletal type): enables, IBA

Identifier: GO:0031013
Parent terms: is a cytoskeletal protein binding
